Transcription factor: Prrx1 (paired related homeobox 1)
Species: Mus musculus
Database: TransmiR v3, literature

Activated microRNAs (2):
- mmu-mir-424: NIH-3T3, ChIP, Luciferase reporter assay; PMID 31712603
- mmu-mir-503: NIH-3T3, ChIP, Luciferase reporter assay; PMID 31712603
